ABalppap
Caenorhabditis elegans, WormBase anatomy annotations

embryonic cell

Identifier: WBbt:0006112
Parent terms: is a embryonic cell

Genes expressed here (5):
- egl-18 (Putative transcription factor egl-18): WBPaper00004833
- elt-6 (Transcription factor elt-6): WBPaper00040986; WBPaper00004833
- hcp-3 (Histone H3-like centromeric protein hcp-3): uncertain, WBPaper00005281
- hlh-2 (Helix-loop-helix protein hlh-2): WBPaper00002826
- pes-1 (Forkhead box protein pes-1): WBPaper00040986; WBPaper00001926

Genes expressed here: WBPaper00040986 (31):
aptf-4, attf-2, B0310.2, ceh-21, ceh-43, cnd-1, die-1, dpl-1, egl-27, eor-1, F16B12.6, fkh-4, glp-1, hlh-3, hmg-1.2, isw-1, lin-13, lsy-27, mep-1, mml-1, myrf-2, nfyb-1, sdc-2, sea-1, skr-8,
sma-9, swsn-7, T22C8.3, tbx-11, tlp-1, ZK185.1
